regulation of conjugation with cellular fusion
Candida dubliniensis CD36, Gene Ontology annotations

Any process that modulates the rate or frequency of conjugation with cellular fusion.

Identifier: GO:0031137
Parent terms: is a regulation of reproductive process
Regulates: regulates conjugation with cellular fusion
Child terms with annotated genes: negative regulation of conjugation with cellular fusion (14); positive regulation of conjugation with cellular fusion (12)
Aspect: biological process
Evidence codes: IEA electronic annotation

Genes annotated directly: acts upstream of or within, IEA (4):
- BEM1 (phosphatidylinositol-3-phosphate-binding protein)
- CDC24 (Rho family guanine nucleotide exchange factor)
- MDS3 (Mds3p)
- RAS1 (Ras family GTPase)

Further genes annotated to more specific terms (23):
KOG1, CDC55, TOR1, CD36_08050, SKN7, HOG1, CD36_11630, STE11, RCK2, PPH21, GCN5, BMH1, SCH9, GPA2, RIM15, CYR1, CD36_52660, ASC1, SRV2, CDC28, CDC42, CD36_62990, TPK2
